# Eal

Organism: Caenorhabditis elegans
Source: WormBase anatomy annotations

embryonic cell

Genes expressed here (13):
- tbx-9 (T-box transcription factor tbx-9): WBPaper00024194
- B0228.7 (S-methyl-5'-thioadenosine phosphorylase): uncertain, WBPaper00002318
- elt-2 (Transcription factor elt-2): WBPaper00003129
- F53H8.3 (Major facilitator superfamily (MFS) profile domain-containing protein): WBPaper00005281
- smp-1 (Sema domain-containing protein;Semaphorin-1A): WBPaper00005258
- hcp-3 (Histone H3-like centromeric protein hcp-3): uncertain, WBPaper00005281
- med-1 (GATA-type domain-containing protein): WBPaper00004636
- rsks-1 (Ribosomal protein S6 kinase beta): WBPaper00005281
- unc-32 (V-type proton ATPase 116 kDa subunit a 1): WBPaper00002318
- hlh-2 (Helix-loop-helix protein hlh-2): WBPaper00002826
- tbx-8 (T-box transcription factor tbx-8): WBPaper00024194
- F22B7.9 (uncharacterized protein): WBPaper00002318
- pha-4 (Defective pharyngeal development protein 4): WBPaper00040986; WBPaper00003134

Genes expressed here: WBPaper00040986 (25):
swsn-7 hmg-11 skr-8 dve-1 lin-13 sdz-28 die-1 F38C2.7 B0310.2 sea-1 tbx-11 nhr-2 sdc-2 F16B12.6 lsy-27 mep-1 nhr-57 hsp-3 elt-7 ZK185.1 egl-27 tps-2 mml-1 end-3 ref-1

Identifier: WBbt:0006441
Parent terms: is a E lineage cell; is a embryonic cell
